# PTGDS

Organism: Homo sapiens
Source: miEAA, NPInter mature

microRNAs (33):
- hsa-miR-29b-1-5p
- hsa-miR-3150a-3p
- hsa-miR-1296-5p
- hsa-miR-298
- hsa-miR-4271
- hsa-miR-4302
- hsa-miR-1200
- hsa-miR-4293
- hsa-miR-7-2-3p
- hsa-miR-663a
- hsa-miR-508-3p
- hsa-miR-486-3p
- hsa-miR-4292
- hsa-miR-128-3p
- hsa-miR-1908-5p
- hsa-miR-1207-3p
- hsa-miR-125a-3p
- hsa-miR-4325
- hsa-miR-296-3p
- hsa-miR-211-5p
- hsa-miR-2278
- hsa-miR-4288
- hsa-miR-342-3p
- hsa-miR-1909-3p
- hsa-miR-544b
- hsa-miR-3179
- hsa-miR-4257
- hsa-miR-4260
- hsa-miR-302d-3p
- hsa-miR-637
- hsa-miR-302b-3p
- hsa-miR-370-3p
- hsa-miR-1289
